GO term: inorganic diphosphate phosphatase activity
Species: Escherichia coli K-12
Database: Gene Ontology annotations
Description: Catalysis of the reaction: diphosphate + H2O = H+ + 2 phosphate.
Identifier: GO:0004427
Synonyms: inorganic diphosphatase activity
Parent terms: is a pyrophosphatase activity
Aspect: molecular function
Evidence codes: IBA biological aspect of ancestor; IDA direct assay; IEA electronic annotation

Genes annotated directly (1):
- ppa (inorganic pyrophosphatase): enables, IDA PMID:5329747; IEA; IBA
